Organism: Xenopus tropicalis
Source: Xenbase phenotype annotations

Genes whose perturbation gives this phenotype (2):
- dlg5 (discs large homolog 5): morpholino injection PMID:32631816
- foxj1 (forkhead box J1): CRISPR PMID:26546975; morpholino injection PMID:26546975

Phenotype: abnormally decreased number of multiciliated epidermal cell
The presence of a reduced number of multiciliated epidermal cell.
Identifier: XPO:0131374
Synonyms: Reduced number of multiciliated epidermal cell
